fusion cell fate specification
Drosophila melanogaster, Gene Ontology annotations

The process in which a cell becomes capable of differentiating autonomously into a fusion cell in an environment that is neutral with respect to the developmental pathway; upon specification, the cell fate can be reversed. Fusion cells allow the interconnection of adjacent tracheal metameres during tracheal tube fusion.

Identifier: GO:0035156
Parent terms: is a epithelial cell type specification, open tracheal system
Aspect: biological process
Evidence codes: IMP mutant phenotype

Genes annotated directly (2):
- pyd (polychaetoid): involved in, IMP PMID:16782014
- dpp (decapentaplegic): involved in, IMP PMID:10495279
